Nr1i2 (nuclear receptor subfamily 1, group I, member 2)
Mus musculus, TFLink, small- and large-scale evidence

Targets (1418):
1810024B03Rik, 2310022A10Rik, 2610318N02Rik, 2700049A03Rik, 4930558K02Rik, 4933415A04Rik, 4933430I17Rik, 5930422O12Rik, 6030469F06Rik, A630023A22Rik, A730049H05Rik, Aaas, Abca1, Abca4, Abcb8, Abcd2, Abcd4, Abhd11, Abhd12, Abi1, Abl2, Ablim1, Abraxas1, Acaa2, Acaca,
Acat2, Acbd4, Acbd6, Acly, Aco2, Acot7, Acox3, Acsl1, Acsl3, Actn4, Adamts14, Adamts5, Adamtsl4, Adamtsl5, Adck2, Adcy10, Adcy6, Adcy7, Adgra3, Adgrg5, Adh4, Adh5, Ado, Adtrp, Aebp2,
Aff1, Agbl5, Agk, Agtpbp1, Agxt, Aicda, Aifm2, Ak2, Akap13, Akap7, Aknad1, Akr1b1, Akr1b7, Akr1c18, Akt1s1, Akt2, Alad, Aldh18a1, Aldh3a1, Aldh9a1, Alg8, Alg9, Alkbh3, Alkbh7, Alyref2,
Ambra1, Ampd3, Anapc5, Angel2, Angpt1, Ank1, Ank3, Ankef1, Ankle1, Ankmy1, Ankrd13a, Ankrd40, Antxr1, Anxa2, Aox1, Ap1g1, Ap4e1, Ap5s1, Apbb2, Apod, Apon, Arf4, Arhgap1, Arhgap11a, Arhgap23,
Arhgap24, Arhgap26, Arhgdib, Arhgef19, Arhgef25, Arid1a, Arl1, Arl14ep, Arl6ip5, Arl8b, Armc2, Armh1, Arpin, Arrb1, Asb15, Asf1b, Aspscr1, Atf1, Atf6, Atg10, Atg7, Atosa, Atp1a3, Atp5f1b, Atp5mc3,
Atp5mg, Atp6v0c, Atxn2, Atxn2l, Aup1, Aurkaip1, Avpi1, B230307C23Rik, B4galt5, Baalc, Babam2, Banf1, Banp, Batf3, Baz1b, Bbof1, Bbox1, Bbx, Bcl10, Bcl6, Bdkrb1, Bdnf, Bicc1, Bin1, Bivm,
Blcap, Bloc1s5, Bmf, Bmi1, Bms1, Bmx, Bnc2, Bpifc, Brd7, Btbd19, Btf3l4, C1qtnf1, C1rl, C3, Caap1, Cab39, Cabyr, Cacna1g, Cacnb2, Cacul1, Cald1, Calhm5, Calhm6, Calm1, Calm2,
Calm3, Camk2d, Camkk2, Camkmt, Camp, Capn10, Caprin1, Caprin2, Capzb, Card14, Cask, Casp12, Casp4, Cavin2, Cbfa2t2, Cblb, Cc2d2a, Ccdc162, Ccdc170, Ccdc174, Ccdc18, Ccdc191, Ccdc30, Ccdc50, Ccdc85b,
Ccl9, Ccnd3, Ccng2, Ccnl1, Ccnt1, Ccp110, Ccr1, Ccsap, Cct2, Cct8, Cd2bp2, Cd302, Cd36, Cd47, Cd80, Cdc16, Cdc25b, Cdc25c, Cdca7, Cdca7l, Cdipt, Cdiptos, Cdk14, Cdk4, Cdk5rap1,
Cdkn1a, Celf1, Celf2, Cemip, Cenpu, Cep120, Cep44, Cept1, Cer1, Cers6, Cfap251, Cfap54, Cfap97, Cfh, Chd1, Chek1, Chic2, Chid1, Chka, Chmp1a, Chpt1, Ciao2b, Ciao3, Cipc, Clca4b,
Clcn3, Clec16a, Clec2d, Clint1, Cln8, Clock, Cltc, Cma2, Cmbl, Cnih4, Cnot1, Cnot10, Cnot12, Cntd1, Col27a1, Col28a1, Col4a2, Col7a1, Commd1, Cops7b, Coq10b, Coq3, Coq4, Coq5, Cox15,
Cox17, Coxfa4, Cpeb3, Cpne3, Cpt2, Crat, Creb5, Crebzf, Creld1, Crem, Crispld2, Crtc2, Cry2, Cryge, Crygn, Csde1, Csf1, Csf3, Csgalnact2, Csnk1a1, Csnk1g2, Cspg4b, Cstf2t, Ctdspl2, Ctnnbl1,
Ctnnd1, Ctps1, Ctsa, Cwc22, Cwf19l2, Cyb561, Cycs, Cyp24a1, Cyp2b10, Cyp2c29, Cyp3a11, Cyp3a41a, Cyp4v3, D16Ertd472e, Dbi, Dbp, Dbr1, Dcaf1, Dcaf10, Dclk1, Dcn, Dcph1, Dcun1d3, Dda1, Ddc,
Ddx20, Ddx41, Ddx56, Dedd, Degs1, Dennd1b, Dgat1, Dhrs7, Dhrs9, Dhx32, Dhx38, Dhx8, Dicer1, Dixdc1, Dlgap4, Dnaja3, Dnajc2, Dnajc5, Dnmt3l, Dohh, Dph5, Dpp9, Dpy19l4, Drc8, Drg2,
Dse, Dtx4, Duoxa1, Dus1l, Dusp11, Dusp19, E2f1, Ebf1, Ech1, Echdc3, Echs1, Eci2, Ecpas, Eef1b2, Efr3a, Egln2, Ehbp1, Ehd1, Eif1ad, Eif3b, Eif3f, Eif4e, Eif4g1, Elmod2, Elmod3,
Eln, Elovl6, Emp1, Emx2, Enpp3, Enpp5, Enthd1, Entpd5, Epb41l1, Epb41l3, Epha1, Ephb3, Epo, Eps8, Erap1, Erc1, Ercc6l, Ergic1, Ero1a, Erp44, Etfa, Etfb, Ets1, Etv3, Etv5,
Exosc4, Eya1, Fabp4, Fam107b, Fam111a, Fam135b, Fam168a, Fam169b, Fam193b, Fam32a, Fam3c, Fam50b, Fam8a1, Fancc, Fancl, Fap, Fas, Fastkd5, Fbxo24, Fbxo36, Fbxo4, Fbxo8, Fcf1, Fdx1, Fdxr,
Fen1, Fermt2, Ferry3, Fgfr1, Fis1, Fitm2, Fkbp10, Fktn, Fmc1, Fmn2, Fndc7, Fosl1, Foxm1, Foxn2, Foxp1, Foxred2, Fpgs, Fra10ac1, Frat2, Fstl1, Ftdc1, Fubp1, Fundc1, Fus, Fut10,
Fyb1, G430095P16Rik, Galnt11, Galnt9, Galntl5, Gapdh, Garin1a, Gas1, Gas2, Gas7, Gbp2, Gcnt2, Gdpd2, Gfm2, Ggn, Ggta1, Ghr, Gins1, Gins2, Gins3, Gipc2, Git2, Gjb4, Glis3, Glyat,
Gm10309, Gm10604, Gm10715, Gm10717, Gm10719, Gm10720, Gm10754, Gm11168, Gm11175, Gm14137, Gm15737, Gm16253, Gm17268, Gm20390, Gm20661, Gm20715, Gm20721, Gm26938, Gm42791, Gm43552, Gm4861, Gm5444, Gm5475, Gm7008, Gmnn,
Gnas, Gnb2, Gosr1, Got2, Gpat3, Gpat4, Gpr107, Gpr149, Gpr15lg, Gpr35, Gpr85, Gprc5a, Gprin3, Gpsm1, Gpx1, Gramd1a, Gramd2b, Gramd4, Grpel1, Gsk3a, Gsto2, Gtf2a1, Gtf3c3, Gtpbp1, Guf1,
Gys2, H2az1, H4c1, Hacl2, Hal, Has2, Havcr2, Hcar2, Hcfc1r1, Hdac7, Hdhd3, Heatr5a, Heg1, Helq, Hepacam2, Herc4, Hexim1, Hexim2, Hic2, Hif1a, Hif1an, Hmgb1, Hnrnpf, Hnrnpl, Hnrnpul1,
Hoxa2, Hoxa3, Hoxd3, Hoxd4, Hp, Hrh1, Hsd11b1, Hsd17b14, Hsd17b7, Hsf2bp, Hspd1, Hspe1, Htra1, Htra2, Htra3, Hycc2, Iba57, Ido2, Ifitm2, Ifrd1, Ift56, Iftap, Igf2bp2, Igfbp4, Ighmbp2,
Il13ra2, Il1r1, Il1rl1, Il1rl2, Il23a, Il31ra, Il33, Il4ra, Il6, Il6st, Immp2l, Ing2, Ing3, Ing4, Ino80b, Inpp1, Inpp5f, Ins2, Insig1, Ints1, Ints4, Ints5, Iqck, Irak2, Isg20,
Islr, Ist1, Isy1, Itga6, Itgb5, Itpkb, Itpr3, Itprip, Itsn1, Ivd, Jade2, Jarid2, Jmjd1c, Kalrn, Kat14, Kat2b, Kat7, Katnip, Kcnab1, Kcnk10, Kcnn4, Kcnt2, Kdm3a, Kdm5a, Kdm5b,
Kitl, Klf13, Klf3, Klhdc10, Klhl17, Klk9, Klra2, Kmt5a, Kng2, Knl1, Knop1, Kpna1, Krt13, Krt15, Krt80, Krtap4-25, Kxd1, Lamc2, Laptm4a, Lars2, Lasp1, Lce6a, Lcn2, Ldha, Ldhb,
Lgalsl, Lhfpl2, Limch1, Limk2, Liph, Lipn, Litaf, Lix1, Lix1l, Lmln, Lox, Lpcat3, Lpl, Lpp, Lrch4, Lrp1, Lrp2bp, Lrp4, Lrrc40, Lrrc49, Lrrc75a, Lrrc8c, Lrrn4cl, Lrtm1, Lsg1,
Lsm4, Lsp1, Lta4h, Ltbp1, Lyrm1, Lyzl6, Mad1l1, Mafg, Magi2, Man2c1, Map2k6, Map3k19, Map3k6, Map3k7cl, Map3k8, Mapkapk2, Mapkbp1, Marchf7, Marcks, Mars1, Mast4, Mbnl1, Mbtps2, Mcf2l, Mdfic,
Mdm2, Mdm4, Mecom, Med8, Medag, Meis2, Met, Mettl5, Mgat1, Mgst1, Mgst2, Mia2, Mical2, Micall1, Mideas, Mindy1, Misfa, Mix23, Mlip, Mlst8, Mlycd, Mmgt2, Mmp19, Mmp1b, Mmp2,
Mmp27, Mmp8, Mnat1, Mob4, Mocs2, Morn2, Mpv17l2, Mrfap1, Mri1, Mrpl1, Mrpl11, Mrpl16, Mrpl21, Mrpl34, Mrpl44, Mrps10, Mrps12, Mrps18c, Mrps31, Mrps6, Mrtfb, Msx2, Mt-Cyb, Mt2, Mt4,
Mtarc1, Mtch1, Mtco2, Mterf4, Mtf2, Mtg1, Mthfd2, Mthfd2l, Mtif3, Mtss2, Mus81, Mxi1, Myl12a, Myo1h, Myrfl, N4bp2l2, Naa25, Naaa, Nadk, Napepld, Natd1, Nav3, Nbea, Ncald, Ncoa4,
Ndel1, Ndrg1, Ndufa5, Ndufaf1, Ndufb3, Ndufc2, Ndufs1, Ndufs7, Nedd4, Neil1, Nelfb, Nenf, Neurl2, Nf2, Nfia, Nfkbiz, Nhlrc3, Nif3l1, Nlgn2, Nme1, Nmnat2, Nnt, Noc3l, Nr1d1, Nr1h4,
Nr2f6, Nr4a1, Nrbp1, Nsa2, Nsfl1c, Nsmce1, Nsun5, Nucks1, Nudt9, Nuf2, Nufip2, Nup153, Nup214, Nup35, Nup93, Nupr1, Nvl, Nwd1, Nxn, Nxt2, Oacyl, Oas1f, Oga, Ogn, Ogt,
Oit3, Olr1, Or10ac1, Or4c12b, Or6k14, Orm1, Orm2, Osbpl9, Osmr, Ostm1, Otud7b, Otulin, Oxnad1, Oxsm, Oxsr1, P2ry10b, P3h4, Pacsin2, Pafah2, Pakap, Pam, Pan2, Panx3, Papola, Pard3,
Parl, Parva, Pate1, Paxbp1, Pcbp1, Pcbp2, Pcca, Pcnx4, Pcolce, Pcolce2, Pcyt1b, Pde4b, Pde4d, Pde7a, Pdgfra, Pdha1, Pdk1, Pdss1, Pdzd9, Pdzrn3, Pemt, Pepd, Pepf, Pet100, Pet117,
Pex11g, Pex13, Pex7, Pfdn4, Pfkp, Phf14, Phip, Phlpp1, Pi16, Pi4kb, Pidd1, Pigm, Pigt, Pigu, Pik3ip1, Pimreg, Pitpnc1, Pjvk, Pla1a, Pla2g15, Plec, Plekha5, Plekhb1, Plekhh2, Plin2,
Plin4, Plk3, Plpp3, Pmm2, Pmpcb, Pmvk, Pnpla2, Pnpla8, Pnrc1, Podnl1, Poglut2, Poldip3, Pole3, Polg, Polq, Polr1b, Polr2a, Popdc2, Por, Postn, Ppa1, Ppara, Ppdpf, Ppil2, Ppil3,
Ppip5k2, Ppm1h, Ppm1k, Ppp1r15b, Ppp1r9b, Ppp2r3a, Ppp2r5b, Prdx5, Prdx6, Prelid2, Prepl, Prg4, Prickle1, Prickle2, Prkce, Prkg2, Prkra, Prl3c1, Prl6a1, Prn, Prnp, Procr, Proser1, Prr14l, Prss46,
Prune1, Prxl2a, Psen2, Psmc1, Psmc2, Psmd1, Psmd6, Psme1, Psmf1, Psmg3, Ptch2, Ptchd4, Ptges, Ptgfr, Ptgr2, Ptgs1, Ptgs2, Ptk7, Ptn, Ptp4a1, Ptpa, Pttg1ip, Pum3, Pus10, Pwwp2b,
Qsox1, Qtrt2, Rab21, Rab28, Rab3ip, Rabgef1, Rabggtb, Rac1, Rad51ap1, Raf1, Ralgds, Ramp2, Rangap1, Rap1b, Rapgef3, Rara, Rarg, Rasa1, Rasa3, Rbbp5, Rbks, Rbm17, Rbm25, Rbm28, Rbm39,
Rcan1, Rcc1, Rcc2, Rcl1, Recql, Retn, Rhobtb1, Rhobtb3, Rhoq, Rida, Riok2, Rlim, Rmnd1, Rmp64, Rnase10, Rnase2a, Rnaseh2a, Rnf11, Rnf150, Rnf187, Rnf216, Rnf4, Rnh1, Rnmt, Robo3,
Rpl11, Rpl18, Rpl23a, Rpl36, Rpl36a, Rpl37, Rpl4, Rpl5, Rps26, Rps3a1, Rps6ka4, Rps6kc1, Rptor, Rras, Rrm2, Rsad1, Rtkn, Rtn3, Rtn4, Rufy1, Runx2, S100a6, S100a8, Sacm1l, Samhd1,
Samtor, Sat1, Scd1, Scd4, Scgb1a1, Scn3a, Sdc4, Sdhaf3, Sec16b, Sec24c, Sec61bl, Selenop, Selenos, Sema3a, Sema4d, Senp1, Septin9, Serf2, Serpina3f, Serpina3n, Serpinb2, Serpine1, Serpine2, Serpinf1, Sertad4,
Sestd1, Sfi1, Sfswap, Sgf29, Sgk1, Sgk2, Sgms1, Sh2b1, Sh2d6, Sh3bgrl2, Sh3d19, Sh3gl1, Sh3glb1, Sh3kbp1, Sh3tc1, Shc1, Shprh, Shq1, Shroom3, Siglec1, Sin3a, Skil, Slc10a6, Slc15a4, Slc15a5,
Slc16a9, Slc17a9, Slc18b1, Slc19a2, Slc1a2, Slc1a3, Slc1a5, Slc25a20, Slc25a25, Slc25a29, Slc25a39, Slc26a4, Slc29a1, Slc30a3, Slc33a1, Slc35d1, Slc35e3, Slc37a3, Slc39a13, Slc39a14, Slc39a3, Slc43a2, Slc45a4, Slc68a1, Slc7a11,
Slc7a7, Slc9a1, Slc9a8, Slfn2, Slfn5, Slit2, Slpi, Smad3, Smad6, Smarcd2, Smg6, Smg7, Smim10l1, Smim13, Smim14, Smim41, Smurf1, Snai3, Sncaip, Snd1, Snf8, Snrnp200, Snx12, Snx15, Snx21,
Snx29, Socs2, Sod2, Sod3, Sos2, Sox9, Sp3, Sparc, Spata31e2, Spata6l, Spc25, Sphk2, Spp1, Spred1, Spred2, Sptan1, Sptssa, Spty2d1, Sqor, Src, Srgap2, Srpk2, Srpx2, Srrd, St13,
St3gal2, St6gal1, St6galnac6, Stab2, Stam, Stat3, Steap2, Steap4, Stfa3, Stk40, Stn1, Stoml2, Ston1, Strn3, Stx16, Stx18, Sumf1, Sun1, Surf1, Susd1, Syngr4, Synj2, Synpo, Tac1, Tacc2,
Tada1, Taf15, Taf3, Tanc1, Tatdn2, Tbc1d1, Tbc1d13, Tbc1d14, Tbc1d17, Tbc1d19, Tbce, Tbk1, Tbrg1, Tcf4, Tchp, Tcirg1, Tcta, Tedc2, Tex2, Tfec, Tg, Tgfbrap1, Tgm2, Them4, Thoc6,
Thrap3, Thyn1, Tiam1, Ticam1, Tlcd3b, Tle1, Tlk2, Tln1, Tlr8, Tm4sf1, Tmbim1, Tmbim4, Tmc6, Tmcc1, Tmcc3, Tmco4, Tmed2, Tmem109, Tmem135, Tmem143, Tmem156, Tmem164, Tmem186, Tmem192, Tmem210,
Tmem216, Tmem218, Tmem242, Tmem253, Tmem256, Tmem258, Tmem63a, Tmigd1, Tnc, Tnfaip2, Tnfaip3, Tnfaip6, Tnfsf13, Tnfsf4, Tnk2, Tnks2, Tnni3k, Tnpo1, Tnrc18, Tns1, Tns3, Tob2, Tomm40, Top2a, Tor1aip1,
Tp63, Tpcn2, Tpd52l2, Tpra1, Tpst1, Tpt1, Tradd, Traf1, Trem2, Trib1, Tril, Trim13, Trim16, Trip12, Trp53inp2, Trp53rka, Trp53rkb, Trpc4ap, Trpv2, Trub2, Tsc22d3, Tsku, Tssk6, Ttc23, Tti2,
Ttll11, Tuba1c, Txndc12, Txndc5, Txnl4b, Tyw1, Tyw5, U90926, Uba7, Ubald1, Ubald2, Ubc, Ube2f, Ube2i, Ubn2, Ubox5, Ubr2, Uck2, Ugdh, Ugt1a6a, Ugt1a6b, Ugt1a8, Uqcc3, Usp12, Usp18,
Usp2, Usp3, Usp30, Usp54, Usp6nl, Uspl1, Utp3, Vapa, Vasn, Vcam1, Vegfd, Vgll4, Vim, Vkorc1l1, Vmp1, Vnn3, Vps13d, Vps36, Vps4b, Vps50, Vps51, Vsir, Vwa8, Wars1, Washc2,
Wbp11, Wdfy1, Wdr25, Wdr36, Wdtc1, Wls, Wnt1, Wnt5b, Wnt9b, Wwox, Wwp1, Xab2, Xdh, Xpnpep2, Xpnpep3, Xpo1, Xrcc5, Xrcc6, Xtbd1, Yeats4, Yipf4, Yju2b, Ywhag, Ywhah, Yy2,
Zbed6, Zbp1, Zbtb20, Zbtb40, Zbtb43, Zc3h11a, Zc3h12a, Zc3hc1, Zcchc8, Zdhhc5, Zeb2, Zfand4, Zfp106, Zfp248, Zfp27, Zfp273, Zfp326, Zfp35, Zfp365, Zfp385b, Zfp386, Zfp408, Zfp426, Zfp451, Zfp493,
Zfp521, Zfp607b, Zfp62, Zfp64, Zfp691, Zfp770, Zfp827, Zfp91, Zfp948, Zfp960, Zhx3, Zkscan6, Zmynd8, Znfx1, Zrsr2-ps1, Zwilch, Zwint, Zzef1
